Organism: Homo sapiens
Source: Harmonizome dataset DisGeNET Gene-Phenotype Associations
Set type: phenotype
Association: gene-phenotype associations curated from genetic association studies
Measurement: genetic association by data aggregation from genome-wide association and other genetic association studies

Genes (12):
BLOC1S2, F8, LEP, F5, ABO, PECAM1, SERPINE1, ADIPOQ, TLR9, F10, COX8A, CRP

Gene set: Postthrombotic Syndrome
Link: https://www.disgenet.org/browser/0/1/0/C0277919
